3'-flap endonuclease activity
Bos taurus, Gene Ontology annotations

Catalysis of the cleavage of a 3' flap structure in DNA, but not other DNA structures; processes the 3' ends of Okazaki fragments in lagging strand DNA synthesis.

Identifier: GO:0048257
Synonyms: 3' flap endonuclease activity
Parent terms: is a DNA endonuclease activity, producing 3'-phosphomonoesters; is a flap endonuclease activity
Aspect: molecular function
Evidence codes: IEA electronic annotation

Genes annotated directly (1):
- MUS81 (MUS81 structure-specific endonuclease subunit): enables, IEA
